Gene set: meco complex
Species: Homo sapiens
Database: Harmonizome dataset COMPARTMENTS Text-mining Protein Localization Evidence Scores
Description: A highly stable complex composed of the ATAC complex and the mediator complex (also called TRAP or MED). MECO binds and regulates the transcription of a subset of non-coding RNAs transcribed by RNA polymerase II. (Gene Ontology, GO_0002929)
Set type: cellular component
Association: protein-cellular component associations from automated text-mining of biomedical literature
Measurement: association by text-mining

Genes (18):
TTC3, ASPRV1, MECR, PRKCZ, EMP1, GGA3, CAPN1, SLC25A3, MUL1, CAPNS1, TPR, ITGA2, IMMT, RAB8A, GSTM1, GAA, CBS, GPANK1
